# PMC11354764__F2

Organism: Homo sapiens
Source: Harmonizome dataset PFOCR Pathway Figure Associations 2024
Set type: pathway
Association: protein-pathway associations extracted from figures in published literature
Measurement: association by literature curation

Main pathways involved in the development of insulin resistance (Pathway Figure Optical Character Recognition, )

Genes (8):
GRB14, GRB2, IRS1, JUN, MYD88, PTEN, RHEB, TSC2

Study: PMC11354764
Link: https://pfocr.wikipathways.org/figures/PMC11354764__F2.html
